Phenotype: abnormal frequency of paradoxical sleep
Species: Mus musculus
Database: Mouse Genome Informatics, Mammalian Phenotype annotations of single-gene genotypes
Description: abnormal incidence or duration of the sleep stage in which dreams occur and the body undergoes marked changes including rapid eye movement, loss of reflexes, and increased pulse rate and brain activity
Identifier: MP:0003194
Synonyms: abnormal frequency of rapid eye movement sleep; abnormal frequency of REM sleep
Parent terms: is a abnormal paradoxical sleep pattern
Child terms with annotated genes: decreased frequency of paradoxical sleep (3); increased frequency of paradoxical sleep (5)

Genes whose perturbation gives this phenotype (11):
- Cacna1b (calcium channel, voltage-dependent, N type, alpha 1B subunit): Cacna1b<tm1Ksw>/Cacna1b<tm1Ksw> PMID:12890773
- Chrm3 (cholinergic receptor, muscarinic 3, cardiac): Chrm3<tm1Jwe>/Chrm3<tm1Jwe> PMID:16110248
- Fos (Fos proto-oncogene, AP-1 transcription factor subunit): Fos<tm1Pa>/Fos<tm1Pa> PMID:11039731
- Fosb (Fos B proto-oncogene, AP-1 transcription factor subunit): Fosb<tm1Meg>/Fosb<tm1Meg> PMID:11039731; Fosb<tm1Meg>/Fosb<+> PMID:11039731
- Ghrhr (growth hormone releasing hormone receptor): Ghrhr<lit>/Ghrhr<lit> PMID:12388430
- Il6 (interleukin 6): Il6<tm1Kopf>/Il6<tm1Kopf> PMID:15581736
- Lep (leptin): Lep<ob>/Lep<ob> PMID:16293682
- Mchr1 (melanin-concentrating hormone receptor 1): Mchr1<tm1.1Blak>/Mchr1<tm1.1Blak> PMID:18380672
- Nos2 (nitric oxide synthase 2, inducible): Nos2<tm1Lau>/Nos2<tm1Lau> PMID:12738065
- Npas2 (neuronal PAS domain protein 2): Npas2<tm1Slm>/Npas2<tm1Slm> PMID:16636276
- Tshr (thyroid stimulating hormone receptor): Tshr<hyt>/Tshr<hyt> PMID:11690529

Further genes annotated to more specific terms (8):
- Tfap2b (transcription factor AP-2 beta)
- P2rx7 (purinergic receptor P2X, ligand-gated ion channel, 7)
- Mbnl2 (muscleblind like splicing factor 2)
- Adcy3 (adenylate cyclase 3)
- Hcrt (hypocretin)
- Atp1a3 (ATPase, Na+/K+ transporting, alpha 3 polypeptide)
- St3gal4 (ST3 beta-galactoside alpha-2,3-sialyltransferase 4)
- Upf3b (UPF3 regulator of nonsense transcripts homolog B (yeast))
